Organism: Homo sapiens
Source: miEAA, NPInter mature

microRNAs (1):
hsa-miR-744-3p

microRNA set: TDRKH
